Pathway: Intracellular trafficking of CFTR
Species: Rattus norvegicus
Database: Wikipathways, Enrichment Map gene sets
Identifier: WP1486

Genes (6):
- Nherf1 (NHERF family PDZ scaffold protein 1)
- Cftr (CF transmembrane conductance regulator)
- Fblim1 (filamin binding LIM protein 1)
- Rab11a (RAB11a, member RAS oncogene family)
- Rab7a (RAB7A, member RAS oncogene family)
- Ezr (ezrin)
